Organism: Mus musculus
Source: miEAA, GO Annotations indirect mature

microRNAs (13):
mmu-miR-134-5p, mmu-miR-139-5p, mmu-miR-146a-3p, mmu-miR-146a-5p, mmu-miR-146b-5p, mmu-miR-34a-3p, mmu-miR-34a-5p, mmu-miR-34c-5p, mmu-miR-380-3p, mmu-miR-466d-5p, mmu-miR-466i-5p, mmu-miR-466k, mmu-miR-466l-5p

microRNA set: cell migration involved in endocardial cushion formation (GO:0003273)
